Apoptosis drivers, FerrDb: gene and evidence
Organism: Homo sapiens
Each line gives the evidence, then the gene.

GOBP: positive regulation of apoptotic process [URS00005B3525_9606 promotes Apoptosis; go] -> URS00005B3525_9606
GOBP: positive regulation of apoptotic process [URS000030BD69_9606 promotes Apoptosis; go] -> URS000030BD69_9606
GOBP: positive regulation of apoptotic process [URS0000605E00_9606 promotes Apoptosis; go] -> URS0000605E00_9606
GOBP: positive regulation of apoptotic process [URS00001230A0_9606 promotes Apoptosis; go] -> URS00001230A0_9606
GOBP: positive regulation of apoptotic process [URS0000028BB8_9606 promotes Apoptosis; go] -> URS0000028BB8_9606
GOBP: positive regulation of apoptotic process [URS00004AD914_9606 promotes Apoptosis; go] -> URS00004AD914_9606
GOBP: positive regulation of apoptotic process [URS0000316FA5_9606 promotes Apoptosis; go] -> URS0000316FA5_9606
GOBP: positive regulation of apoptotic process [URS000008DA94_9606 promotes Apoptosis; go] -> URS000008DA94_9606
GOBP: positive regulation of apoptotic process [URS000026261D_9606 promotes Apoptosis; go] -> URS000026261D_9606
GOBP: positive regulation of apoptotic process [URS00000BF7F9_9606 promotes Apoptosis; go] -> URS00000BF7F9_9606
GOBP: positive regulation of apoptotic process [URS00004E0808_9606 promotes Apoptosis; go] -> URS00004E0808_9606
GOBP: positive regulation of apoptotic process [URS000040DCFF_9606 promotes Apoptosis; go] -> URS000040DCFF_9606
GOBP: positive regulation of apoptotic process [URS000075CAC3_9606 promotes Apoptosis; go] -> URS000075CAC3_9606
GOBP: positive regulation of apoptotic process [URS00003E47B1_9606 promotes Apoptosis; go] -> URS00003E47B1_9606
GOBP: positive regulation of apoptotic process [URS00005A4DCF_9606 promotes Apoptosis; go] -> URS00005A4DCF_9606
GOBP: positive regulation of apoptotic process [URS000059273E_9606 promotes Apoptosis; go] -> URS000059273E_9606
GOBP: positive regulation of apoptotic process [URS000014D9C1_9606 promotes Apoptosis; go] -> URS000014D9C1_9606
GOBP: positive regulation of apoptotic process [URS00002E857A_9606 promotes Apoptosis; go] -> URS00002E857A_9606
GOBP: positive regulation of apoptotic process [URS000055128B_9606 promotes Apoptosis; go] -> URS000055128B_9606
GOBP: positive regulation of apoptotic process [IGF2R promotes Apoptosis; go] -> IGF2R
GOBP: positive regulation of apoptotic process [PIDD1 promotes Apoptosis; go] -> PIDD1
GOBP: positive regulation of apoptotic process [MSX1 promotes Apoptosis; go] -> MSX1
GOBP: positive regulation of apoptotic process [ACE promotes Apoptosis; go] -> ACE
GOBP: positive regulation of apoptotic process [GSN promotes Apoptosis; go] -> GSN
GOBP: positive regulation of apoptotic process [PHLDA2 promotes Apoptosis; go] -> PHLDA2
